# ceramide 1-phosphate transport

Organism: Bos taurus
Source: Gene Ontology annotations
Aspect: biological process
Evidence codes: IEA electronic annotation; ISS sequence or structural similarity

The directed movement of a ceramide 1-phosphate into, out of or within a cell, or between cells, by means of some agent such as a transporter or pore.

Genes annotated directly (1):
- CPTP (ceramide-1-phosphate transfer protein): involved in, IEA; ISS

Genes annotated directly: involved in, IEA (5):
CERT1, GLTP, GLTPD2, MTTP, PLEKHA8

Identifier: GO:1902389
Parent terms: is a phospholipid transport; is a ceramide transport
